Gene set: pronephric glomerulus morphogenesis
Species: Danio rerio
Database: FishEnrichr library Phenotype GeneRIF Predicted zscore
Set type: genes predicted for the term from their co-expression with genes already linked to it

Genes (72):
tdgf1, vrtn, wls, id1, fzd7b, jdp2b, foxc1b, prim1, lamb1a, amotl2a, sae1, tbx16, asb11, ehd1b, mych, ssrp1a, spry4, cxcr4a, bms1, slc43a1a, ccnd1, ybx1, snu13b, gspt1l, ror2,
cxcl18b, foxi1, msna, crabp2b, snai1a, krt8, her1, arf1, nipblb, sox3, yap1, mapk14a, vangl2, ddx39ab, nucleolin, ncaph, fbl, ttk, itga5, gata6, ddx27, stm, smo, sfrp1a, cdc6,
vgll4l, gpc4, mvp, her7, pard6gb, hdac1, rbmx, brd2a, elavl1a, vox, dvl2, esco2, pnn, rac1a, apela, pou5f3, dkc1, ezh2, cdc25b, kri1, gata5, hcfc1a
